ZNF781 (zinc finger protein 781 (pseudogene))
Homo sapiens, ChEA3 tissue library, adipose

Content: genes co-expressed with the factor in samples of this tissue

Co-expressed genes (300):
MTERF2, ACTR6, C1DP5, TRIM64B, ZNF491, ZNF540, CTC-559E9.6, ZSCAN9, RCBTB2, FPGT, CBR4, CEPT1, LRRIQ3, ABHD3, GAPDHP23, MFSD8, CFL1P6, ZBED8, COA5, GKAP1, LL0YNC03-29C1.1, TRMT1L, YWHAEP7, AMYP1, KATNBL1,
C4orf33, TRMT13, TRIM64, FANCL, PLEKHF2, DORIP1, OMA1, IMMP2L, METTL14, ODR4, NDUFA5, ANKRD46, CASD1, MED7, PLPBP, TMEM168, BORCS7, SCP2, RNFT1, CMPK1, PABIR1, ETFRF1, CCDC121, RAB33B, WDSUB1,
RP11-467H10.1, ALG6, SACM1L, SLC16A14, AKAP7, ZFAND1, PRDX6, ZNF181, TTC33, LRRC39, UBA2, CCDC50, MRPS25, COMMD10, PCMTD2, MGST1, PPP6C, DCUN1D4, NAPEPLD, FCER1A, CD164, ISCA1, RFXAP, ABCA11P, OXR1,
TSPAN13, ATG4C, LIG4, LYRM1, SRP9, FBXO3, ZNF433, PRKAR2B, CETN4P, EEF1AKMT2, LBR, RP11-278C7.1, ATPSCKMT, SNX16, ZNF204P, VPS45, TAF9B, RNF170, LYPLAL1, TSNAX, MTARC2, SAR1A, MICU2, POLR3F, GABPA,
TIA1, NUP54, CGGBP1, ASPH, ZNF10, OSGEPL1, SPATA9, ZHX1, STX12, ARB2A, SLC35A1, PHF10, AK3, CRBN, SDHD, C11orf58, NBN, MTMR10, PALMD, PPM1B, EMC2, OSTM1, GNPAT, ARL6IP5, GCFC2,
OTUD6B, LRRC34, SEPSECS, RMDN1, SLC22A3, PCMTD1, POLI, ARL5A, ZNF680, SCML1, ZNF501, SNRNP48, PSMC6, MDFIC, KLHL12, CHMP2B, PLEKHA8P1, SHLD2, LANCL1, MMD, LMBRD1, WDR88, CAV2, ORMDL1, ARHGAP42,
XPA, AK6, ATF2, SERINC1, FBXL5, BP-21264C1.1, NUDT12, FAM8A1, NUDT13, MIS12, HIBCH, MRPS14, ARL6IP1, RPRD1A, ARPP19, CPNE3, AP1S2, CD46, COX11, DLD, HSDL2, PDE8A, ZSCAN16, UBA5, PEX2,
RNF14, IDH3A, ZNF770, RABL3, CERT1, TRAPPC13, PMS1, LRRC40, ZNF271P, BET1, PPCS, ISOC1, PSMA3, PDCD6IP, LPAR6, SAXO6, VIP, UGP2, TRAPPC6B, CAV1, RBM45, RIC8B, PPP2R3C, FOXN2, DCAF8,
AP5M1, HACL1, TIGD7, FERMT2, PJVK, CREBL2, SUCLA2, TSPAN3, RWDD3, ATE1, GPHRB, CCT6A3P, CDNF, RP11-155G14.5, ZDHHC17, AC069282.6, PCGF6, ABHD10, STAU2, TUBE1, RNF11, ELMOD2, IGKV3D-15, ZCCHC10, SFT2D3,
LDHB, RNF141, CD36, SVIP, GPR160, TMEM218, RNF13, CEP120, HDHD2, RTN3, NR2C1, AGBL3, SEC62, NXT2, SPAG11B, RNF146, PLAAT5, CAT, KLHL20, ZNF582, MRS2, HMGB3P10, FCGR1CP, NHLRC3, PPP2R5A,
RTN4, CD58, METTL4, NDUFAF4, ATAD1, SLC25A46, BTC, MMGT1, CLDND1, TOMM70, SNRNP27, ING3, ZNF224, CGRRF1, GOLGA8J, LAMTOR3, PGGT1B, FMO4, STOM, TMEM126B, ZFP28, ZNF195, RRN3, BP-2171C21.5, RHOQ,
ZNF441, MBTD1, OR52B6, TSN, ZNF682, CAAP1, HMGB3P22, OCIAD1, ZNF671, TMEM242, PDIK1L, ZNF84, KLHDC1, VCPKMT, STX7, KBTBD3, CEP44, ZNF24, HMGN3, ANKRD49, TMT1A, TFAM, HARS2, MARCHF5, BANK1
